CDK20 (cyclin dependent kinase 20)
Homo sapiens, KEA3, PhosD.All library

Content: substrates predicted by PhosD

Predicted substrates (22):
- CDC7 (cell division cycle 7)
- CDK1 (cyclin dependent kinase 1)
- CDK12 (cyclin dependent kinase 12)
- CDK13 (cyclin dependent kinase 13)
- CDK15 (cyclin dependent kinase 15)
- CDK2 (cyclin dependent kinase 2)
- CDK20 (cyclin dependent kinase 20)
- CDK3 (cyclin dependent kinase 3)
- CDK6 (cyclin dependent kinase 6)
- CDK7 (cyclin dependent kinase 7)
- CILK1 (ciliogenesis associated kinase 1)
- LATS2 (large tumor suppressor kinase 2)
- LYN (LYN proto-oncogene, Src family tyrosine kinase)
- MAK (male germ cell associated kinase)
- MAPK1 (mitogen-activated protein kinase 1)
- MAPK15 (mitogen-activated protein kinase 15)
- PRKCH (protein kinase C eta)
- PRKDC (protein kinase, DNA-activated, catalytic subunit)
- RAF1 (Raf-1 proto-oncogene, serine/threonine kinase)
- TTK (TTK protein kinase)
- TTN (titin)
- WEE1 (WEE1 G2 checkpoint kinase)
